Compound: chlorzoxazone
Species: Homo sapiens
Database: DSigDB
Evidence: text mining of abstracts

Genes named with it (5):
- CYGB (cytoglobin): PMID 23301016, 19945440, 20496194, 23207062, 22180859, 24078287
- CYP2B6 (cytochrome P450 family 2 subfamily B member 6): PMID 23287855, 22180859, 24078287, 23648676, 23444776, 23077106
- CYP2C8 (cytochrome P450 family 2 subfamily C member 8): PMID 23301016, 21868470, 19945440, 24210069, 20233178, 20233178
- HLP (hyperkeratosis lenticularis perstans): PMID 23287855, 24824320, 22375877, 24383621, 23245243, 24791596
- PPIG (peptidylprolyl isomerase G): PMID 23235327, 23245243, 23444776, 22305191, 21679010
